Organism: Mus musculus
Source: miEAA, GO Annotations indirect mature

microRNAs (1):
- mmu-miR-340-5p

microRNA set: nitrate reductase activity (GO:0008940)
